Organism: Xenopus tropicalis
Source: Alliance of Genome Resources disease annotations
Further genes annotated only to more specific terms: 678
Evidence codes: IEA electronic annotation

Associated genes (142):
- slc8b1 (solute carrier family 8 (sodium/lithium/calcium exchanger), member B1): marker via orthology, IEA based on Slc8b1 (Rno)
- ntrk2 (neurotrophic receptor tyrosine kinase 2): implicated via orthology, IEA based on Ntrk2 (Rno)
- gsk3b (glycogen synthase kinase 3 beta): implicated via orthology, IEA based on Gsk3b (Rno)
- tmbim6 (transmembrane BAX inhibitor motif containing 6): marker via orthology, IEA based on Tmbim6 (Rno)
- itgav (integrin subunit alpha V): implicated via orthology, IEA based on ITGAV (Hsa)
- LOC100491214 (matrix metalloproteinase-18): implicated via orthology, IEA based on Mmp12 (Rno)
- nfkb1 (nuclear factor of kappa light polypeptide gene enhancer in B-cells 1): implicated via orthology, IEA based on Nfkb1 (Rno)
- csf3 (colony stimulating factor 3): implicated via orthology, IEA based on CSF3 (Hsa)
- agt (angiotensinogen): implicated via orthology, IEA based on AGT (Hsa)
- LOC100494223 (protein S100-B): marker via orthology, IEA based on S100B (Hsa)
- LOC101734099 (complement C3): marker via orthology, IEA based on C3 (Rno)
- ptgds (prostaglandin D2 synthase): marker via orthology, IEA based on Lcn2 (Rno)
- LOC100492966 (A.superbus venom factor 1): marker via orthology, IEA based on C3 (Rno)
- casp9 (caspase 9): marker via orthology, IEA based on Casp9 (Rno)
- LOC100494743 (intercellular adhesion molecule 5): marker via orthology, IEA based on Icam1 (Rno)
- LOC105946938 (interleukin-1 beta-like): marker via orthology, IEA based on Il1b (Rno)
- LOC100497496 (coagulation factor XIII B chain): implicated via orthology, IEA based on CFH (Hsa)
- f13a1 (coagulation factor XIII, A1 polypeptide): implicated via orthology, IEA based on F13A1 (Hsa)
- nos3 (nitric oxide synthase 3): marker via orthology, IEA based on Nos3 (Rno)
- irf9 (interferon regulatory factor 9): implicated via orthology, IEA based on Irf9 (Rno)
- slc24a1 (solute carrier family 24 member 1): marker via orthology, IEA based on Slc24a1 (Rno)
- agtr1 (angiotensin II receptor type 1): implicated via orthology, IEA based on AGTR1 (Hsa)
- il1b (interleukin 1 beta): marker via orthology, IEA based on Il1b (Rno)
- ccl20 (C-C motif chemokine ligand 20): marker via orthology, IEA based on Ccl20 (Rno)
- thbs1 (thrombospondin 1): marker via orthology, IEA based on Thbs1 (Rno)
- mt3 (metallothionein-like): marker via orthology, IEA based on Mt1a (Rno)
- tjp1 (tight junction protein 1): implicated via orthology, IEA based on Tjp1 (Rno)
- apoe (apolipoprotein E): implicated via orthology, IEA based on APOE (Hsa)
- lmna (lamin A/C): implicated via orthology, IEA based on LMNA (Hsa)
- mtor (mechanistic target of rapamycin kinase): implicated via orthology, IEA based on Mtor (Rno)
- LOC108644500 (intercellular adhesion molecule 3): marker via orthology, IEA based on Icam1 (Rno)
- cd14 (CD14 molecule): marker via orthology, IEA based on Cd14 (Rno)
- grp (gastrin releasing peptide): marker via orthology, IEA based on GRP (Hsa)
- LOC108646250 (complement C3): marker via orthology, IEA based on C3 (Rno)
- col4a2 (collagen, type IV, alpha 2): implicated via orthology, IEA based on COL4A2 (Hsa)
- f7 (coagulation factor 7 (serum prothrombin conversion accelerator)): implicated via orthology, IEA based on F7 (Hsa)
- tacr1 (tachykinin receptor 1): implicated via orthology, IEA based on Tacr1 (Rno)
- nfkb2 (nuclear factor of kappa light polypeptide gene enhancer in B-cells 2): implicated via orthology, IEA based on Nfkb2 (Rno)
- ngb (neuroglobin): marker via orthology, IEA based on Ngb (Rno)
- yap1 (Yes associated protein 1): marker via orthology, IEA based on YAP1 (Hsa)
- sqstm1 (sequestosome 1): marker via orthology, IEA based on Sqstm1 (Rno)
- hbg2 (hemoglobin subunit gamma 2): marker via orthology, IEA based on Hbb-b1 (Rno)
- LOC100494903 (intercellular adhesion molecule 5): marker via orthology, IEA based on Icam1 (Rno)
- adipoq (adiponectin, C1Q and collagen domain containing): marker via orthology, IEA based on ADIPOQ (Hsa)
- apex1 (APEX nuclease (multifunctional DNA repair enzyme) 1): marker via orthology, IEA based on Apex1 (Rno)
- p2ry12 (purinergic receptor P2Y, G-protein coupled, 12): implicated via orthology, IEA based on P2RY12 (Hsa)
- LOC100488960 (metallothionein): marker via orthology, IEA based on Mt1a (Rno), Mt2 (Rno)
- mmp1 (matrix metallopeptidase 1): implicated via orthology, IEA based on MMP1 (Hsa)
- gsn (gelsolin): marker via orthology, IEA based on Gsn (Rno); IEA based on GSN (Hsa)
- cxcr4 (C-X-C motif chemokine receptor 4): implicated via orthology, IEA based on Cxcr4 (Rno)
- svep1l (sushi, von Willebrand factor type A, EGF and pentraxin domain containing 1 like): implicated via orthology, IEA based on CFH (Hsa)
- rela (RELA proto-oncogene, NF-kB subunit): implicated via orthology, IEA based on Rela (Rno)
- tnf (tumor necrosis factor): implicated via orthology, IEA based on TNF (Hsa) | marker via orthology, IEA based on Tnf (Rno)
- hspb1 (heat shock protein family B (small) member 1): marker via orthology, IEA based on Hspb1 (Rno)
- nlk (nemo-like kinase): marker via orthology, IEA based on Nlk (Rno)
- ccl20a (C-C motif chemokine 20): marker via orthology, IEA based on Ccl20 (Rno)
- glce (glucuronic acid epimerase): implicated via orthology, IEA based on GLCE (Hsa)
- gdnf (glial cell derived neurotrophic factor): implicated via orthology, IEA based on Gdnf (Rno)
- LOC101735171 (hemoglobin subunit beta-2): marker via orthology, IEA based on Hbb-b1 (Rno)
- becn1 (beclin 1, autophagy related): marker via orthology, IEA based on Becn1 (Rno)
- aqp4 (aquaporin 4): marker via orthology, IEA based on Aqp4 (Rno) | implicated via orthology, IEA based on Aqp4 (Rno)
- ptgs2 (prostaglandin-endoperoxide synthase 2): marker via orthology, IEA based on Ptgs2 (Rno)
- tnc (tenascin C): marker via orthology, IEA based on Tnc (Rno)
- pdcd10 (programmed cell death 10): marker via orthology, IEA based on Pdcd10 (Rno)
- shh (sonic hedgehog): marker via orthology, IEA based on Shh (Rno)
- LOC100491547 (matrix metalloproteinase-18): implicated via orthology, IEA based on Mmp12 (Rno)
- atp6v1a (ATPase H+ transporting V1 subunit A): marker via orthology, IEA based on Atp6v1a (Rno)
- LOC100492134 (complement C3): marker via orthology, IEA based on C3 (Rno)
- flt1 (fms-related tyrosine kinase 1): marker via orthology, IEA based on Flt1 (Rno)
- LOC100497762 (complement C3): marker via orthology, IEA based on C3 (Rno)
- ddit3 (DNA damage inducible transcript 3): marker via orthology, IEA based on Ddit3 (Rno)
- nrg1 (neuregulin 1): marker via orthology, IEA based on NRG1 (Hsa)
- erbb4 (erb-b2 receptor tyrosine kinase 4): marker via orthology, IEA based on ERBB4 (Hsa)
- map1lc3a (microtubule associated protein 1 light chain 3 alpha): marker via orthology, IEA based on Map1lc3a (Rno)
- ppp1r1b (protein phosphatase 1 regulatory inhibitor subunit 1B): marker via orthology, IEA based on Ppp1r1b (Rno)
- dag1 (dystroglycan 1): marker via orthology, IEA based on Dag1 (Rno)
- anxa1 (annexin A1 gene 1): marker via orthology, IEA based on Anxa1 (Rno)
- hcn1 (hyperpolarization activated cyclic nucleotide gated potassium channel 1): marker via orthology, IEA based on Hcn1 (Rno)
- il6 (interleukin 6): marker via orthology, IEA based on Il6 (Rno) | implicated via orthology, IEA based on IL6 (Hsa)
- npy (neuropeptide Y): marker via orthology, IEA based on Npy (Rno)
- nfe2l2 (NFE2 like bZIP transcription factor 2): marker via orthology, IEA based on Nfe2l2 (Rno)
- cfh (complement factor H): implicated via orthology, IEA based on CFH (Hsa)
- cxcl2 (C-X-C motif chemokine ligand 2): marker via orthology, IEA based on Cxcl1 (Rno)
- mmp13l (matrix metallopeptidase 13 (collagenase 3) like): implicated via orthology, IEA based on Mmp13 (Rno)
- pik3cb (phosphatidylinositol-4,5-bisphosphate 3-kinase catalytic subunit beta): marker via orthology, IEA based on PIK3CB (Hsa)
- hif1a (hypoxia inducible factor 1 subunit alpha): marker via orthology, IEA based on Hif1a (Rno)
- g6pd (glucose-6-phosphate dehydrogenase): implicated via orthology, IEA based on G6PD (Hsa)
- casp1 (caspase 1): marker via orthology, IEA based on Casp12 (Rno)
- myo5c (myosin VC): implicated via orthology, IEA based on MYO4 (Sce)
- cyp3a4 (cytochrome P450 family 3 subfamily A member 4, gene 1): implicated via orthology, IEA based on CYP3A4 (Hsa)
- ccl20.2 (C-C motif chemokine 20 gene 2): marker via orthology, IEA based on Ccl20 (Rno)
- cybb (cytochrome b-245, beta polypeptide): marker via orthology, IEA based on Cybb (Rno)
- bnip3l (BCL2/adenovirus E1B 19kDa interacting protein 3-like): marker via orthology, IEA based on Bnip3l (Rno)
- hbe1.2 (hemoglobin subunit epsilon gene 2): marker via orthology, IEA based on Hbb-b1 (Rno)
- casp10 (caspase 10): marker via orthology, IEA based on Casp8 (Rno)
- plat (plasminogen activator, tissue): implicated via orthology, IEA based on Plat (Rno)
- casp8 (caspase 8): marker via orthology, IEA based on Casp8 (Rno)
- LOC100497914 (complement C3): marker via orthology, IEA based on C3 (Rno)
- LOC100487834 (aquaporin-4): implicated via orthology, IEA based on Aqp4 (Rno) | marker via orthology, IEA based on Aqp4 (Rno)
- mmp2 (matrix metallopeptidase 2): implicated via orthology, IEA based on Mmp2 (Rno)
- rad21 (RAD21 cohesin complex component): implicated via orthology, IEA based on Rad21 (Rno)
- trpm4 (transient receptor potential cation channel, subfamily M, member 4): marker via orthology, IEA based on Trpm4 (Rno)
- epo (erythropoietin): implicated via orthology, IEA based on EPO (Hsa)
- atp6v1al (ATPase, H+ transporting, lysosomal 70kDa, V1 subunit A like): marker via orthology, IEA based on Atp6v1a (Rno)
- bnip3 (BCL2/adenovirus E1B 19kDa interacting protein 3): marker via orthology, IEA based on Bnip3 (Rno)
- nfkbia (NFKB inhibitor alpha): implicated via orthology, IEA based on Nfkbia (Rno)
- f2 (coagulation factor II, thrombin): marker via orthology, IEA based on F2 (Hsa)
- gli1 (GLI family zinc finger 1): marker via orthology, IEA based on Gli1 (Rno)
- LOC100491968 (complement C3): marker via orthology, IEA based on C3 (Rno)
- arhgef7 (Rho guanine nucleotide exchange factor 7): implicated via orthology, IEA based on arhgef7b (Dre)
- ca2 (carbonic anhydrase 2): marker via orthology, IEA based on Ca2 (Rno)
- serpina3 (serpin peptidase inhibitor, clade A (alpha-1 antiproteinase, antitrypsin), member 3): implicated via orthology, IEA based on SERPINA3 (Hsa)
- dcx (doublecortin): marker via orthology, IEA based on Dcx (Rno)
- tf (transferrin): marker via orthology, IEA based on Tf (Rno)
- stat3.2 (signal transducer and activator of transcription 3, gene 2): marker via orthology, IEA based on Stat3 (Rno)
- htr1b (5-hydroxytryptamine (serotonin) receptor 1B, G protein-coupled): marker via orthology, IEA based on Htr1b (Rno)
- hspd1 (heat shock protein family D (Hsp60) member 1): marker via orthology, IEA based on Hspd1 (Rno)
- bdnf (brain-derived neurotrophic factor): implicated via orthology, IEA based on BDNF (Hsa)
- ptch1 (patched 1): marker via orthology, IEA based on Ptch1 (Rno)
- shoc2 (SHOC2 leucine-rich repeat scaffold protein): marker via orthology, IEA based on Shoc2 (Rno)
- mmp9.2 (matrix metallopeptidase 9 gene 2): marker via orthology, IEA based on Mmp9 (Rno)
- kcnj10 (potassium inwardly rectifying channel subfamily J member 10): marker via orthology, IEA based on Kcnj10 (Rno)
- kdrl (kinase insert domain receptor like): marker via orthology, IEA based on Flt1 (Rno)
- smo (smoothened, frizzled class receptor): implicated via orthology, IEA based on Smo (Rno)
- map3k7 (mitogen-activated protein kinase kinase kinase 7): marker via orthology, IEA based on Map3k7 (Rno)
- ern1 (endoplasmic reticulum to nucleus signaling 1): implicated via orthology, IEA based on Ern1 (Rno)
- pdgfrb (platelet-derived growth factor receptor, beta polypeptide): implicated via orthology, IEA based on Pdgfrb (Rno)
- gpx3 (glutathione peroxidase 3): marker via orthology, IEA based on GPX3 (Hsa)
- casp3.2 (caspase 3, gene 2): marker via orthology, IEA based on Casp3 (Rno)
- ireb2 (iron responsive element binding protein 2): marker via orthology, IEA based on Ireb2 (Rno)
- myo5a (myosin VA): implicated via orthology, IEA based on MYO4 (Sce)
- relb (v-rel avian reticuloendotheliosis viral oncogene homolog B): implicated via orthology, IEA based on Relb (Rno)
- c3 (complement C3): marker via orthology, IEA based on C3 (Rno)
- nqo1 (NAD(P)H dehydrogenase, quinone 1): marker via orthology, IEA based on Nqo1 (Rno)
- anxa1.3 (annexin A1 gene 3): marker via orthology, IEA based on Anxa1 (Rno)
- col4a1 (collagen, type IV, alpha 1): implicated via orthology, IEA based on COL4A1 (Hsa)
- myo5b (myosin VB): implicated via orthology, IEA based on MYO4 (Sce)
- pkd1l1 (polycystin 1 like 1, transient receptor potential channel interacting): implicated via orthology, IEA based on PKD1L1 (Hsa)
- stat3 (signal transducer and activator of transcription 3 gene 1): marker via orthology, IEA based on Stat3 (Rno)
- hmox1 (heme oxygenase 1): marker via orthology, IEA based on Hmox1 (Rno) | implicated via orthology, IEA based on HMOX1 (Hsa), Hmox1 (Rno)
- esr1 (estrogen receptor 1): marker via orthology, IEA based on Esr1 (Rno)
- thbs2 (thrombospondin 2): marker via orthology, IEA based on Thbs2 (Rno)

Disease: cerebrovascular disease
An vascular disease that is characterized by dysfunction of the blood vessels supplying the brain.
Identifier: DOID:6713
Synonyms: brain vascular disorder; brain vascular disorders; cerebrovascular diseases; cerebrovascular disorder; cerebrovascular disorders; cerebrovascular insufficiencies
Parent terms: is a vascular disease; is a brain disease
Child terms with annotated genes: stroke (384); cerebral cavernous malformation (20); brain small vessel disease (22); basal ganglia cerebrovascular disease (1); periventricular leukomalacia (2); intracranial arterial disease (260); Sneddon syndrome (1); intracranial vasospasm (3); brain ischemia (584); carotid artery disease (149); brain infarction (282); intracranial embolism (1); central nervous system vasculitis (57); cerebrovascular benign neoplasm (1); vascular dementia (43); Intracranial Hemorrhages (1); Intracranial Embolism and Thrombosis (5)
